# GO0008064 regulation of actin polymerization or depolymerization

Organism: Mus musculus
Source: miEAA, miRWalk GO mature

microRNAs (3):
mmu-miR-362-5p, mmu-miR-124-3p, mmu-let-7b-5p
